# WAY-329488

Organism: Homo sapiens
Source: Probes & Drugs

Targets (17):
- ALDH1A1 (aldehyde dehydrogenase 1 family member A1): biochemical pActivity 4.4
- ALOX15 (arachidonate 15-lipoxygenase): biochemical pActivity 4.5
- AMPC: biochemical pActivity 5.15
- APEX1 (apurinic/apyrimidinic endodeoxyribonuclease 1): biochemical pActivity 5.1
- BLM (BLM RecQ like helicase): biochemical pActivity 4.65
- ESR1 (estrogen receptor 1): biochemical pActivity 4.71
- HSD17B10 (hydroxysteroid 17-beta dehydrogenase 10): biochemical pActivity 4.6
- L3MBTL1 (L3MBTL histone methyl-lysine binding protein 1): biochemical pActivity 4.5
- LEF: biochemical pActivity 5.6
- LMNA (lamin A/C): biochemical pActivity 5.3
- MAPK1 (mitogen-activated protein kinase 1): biochemical pActivity 4.4
- NPSR1 (neuropeptide S receptor 1): biochemical pActivity 5.0
- PKM (pyruvate kinase M1/2): biochemical pActivity 4.6
- POLB (DNA polymerase beta): biochemical pActivity 4.95
- RECQL (RecQ like helicase): biochemical pActivity 4.45
- TDP1 (tyrosyl-DNA phosphodiesterase 1): biochemical pActivity 4.9
- TGR: biochemical pActivity 4.35
